CDC42EP4 (Homo sapiens): relations recorded in curated interaction databases

CDC42EP4 interacts with ANPEP (BioGRID) [PMID 34709727]; APP (BioGRID) [PMID 21832049]; ARF6 (BioGRID) [PMID 34079125, 35844135]; ARL14 (BioGRID) [PMID 35844135]; ARL4C (BioGRID) [PMID 35844135]; C11orf52 (BioGRID) [PMID 34079125]; CALML5 (BioGRID) [PMID 33961781]; CAV1 (BioGRID) [PMID 34079125]; CDC42 (IntAct/BioGRID) [PMID 20936779, 31478661, 31871319, 35271311]; CDH1 (BioGRID) [PMID 25468996]; CFTR (IntAct) [PMID 36012204]; CUL4B (BioGRID) [PMID 28225217]; ELAVL1 (BioGRID) [PMID 19322201]; EPB41L5 (BioGRID) [PMID 33961781]; ESR2 (BioGRID) [PMID 29509190]; FAM9B (IntAct/BioGRID) [PMID 25416956, 31515488]; FHL2 (IntAct/BioGRID) [PMID 26186194, 28514442, 33961781]; HOMER1 (BioGRID) [PMID 33961781]; HRAS (IntAct/BioGRID) [PMID 30194290, 30639242]; HTT (IntAct) [PMID 32814053]; KBTBD7 (BioGRID) [PMID 33961781]; KCNK3 (IntAct) [PMID 36012204]; KLHL15 (IntAct/BioGRID) [PMID 26186194, 28514442, 33961781]; KRAS (IntAct/BioGRID) [PMID 30194290, 34079125]; LAMP1 (IntAct/BioGRID) [PMID 29568061, 34079125].
CDC42EP4 interacts with LAMTOR1 (BioGRID) [PMID 34079125]; LNX1 (BioGRID) [PMID 22889411]; LYN (BioGRID) [PMID 34079125]; MARCKS (BioGRID) [PMID 34079125]; NRAS (IntAct/BioGRID) [PMID 30194290, 30639242]; OCLN (BioGRID) [PMID 34079125]; PCNA (IntAct) [PMID 26030842]; POLR1D (BioGRID) [PMID 35271311]; POLR3H (BioGRID) [PMID 17643375]; QTRT1 (BioGRID) [PMID 33961781]; RAB35 (BioGRID) [PMID 34079125]; RABL2B (BioGRID) [PMID 33961781]; RAC1 (BioGRID) [PMID 31871319]; RAC2 (BioGRID) [PMID 31871319]; RAC3 (BioGRID) [PMID 31871319]; RBFA (BioGRID) [PMID 33961781]; RHOA (BioGRID) [PMID 31871319]; RHOB (BioGRID) [PMID 31871319, 34079125]; RHOD (BioGRID) [PMID 31871319]; RHOF (BioGRID) [PMID 31871319]; RHOG (BioGRID) [PMID 31871319]; RHOH (BioGRID) [PMID 31871319]; RHOJ (BioGRID) [PMID 31871319]; RHOQ (BioGRID/HPRD) [PMID 10490598, 31871319]; RHOU (BioGRID) [PMID 31871319].
CDC42EP4 interacts with RHOV (BioGRID) [PMID 31871319]; RNF146 (BioGRID) [PMID 33961781]; RTN4IP1 (IntAct/BioGRID) [PMID 26186194, 28514442, 33961781]; SBSN (BioGRID) [PMID 33961781]; SEPTIN10 (IntAct/BioGRID) [PMID 26186194, 28514442, 33961781, 34079125]; SEPTIN11 (IntAct/BioGRID) [PMID 26186194, 28514442, 33961781]; SEPTIN14 (IntAct/BioGRID) [PMID 28514442, 33961781]; SEPTIN2 (IntAct/BioGRID) [PMID 26186194, 28514442, 33961781]; SEPTIN3 (IntAct/BioGRID) [PMID 26186194, 28514442, 33961781]; SEPTIN4 (IntAct/BioGRID) [PMID 26186194, 28514442, 33961781]; SEPTIN5 (IntAct/BioGRID) [PMID 26186194, 28514442, 33961781]; SEPTIN6 (IntAct/BioGRID) [PMID 26186194, 28514442, 33961781]; SEPTIN7 (IntAct/BioGRID) [PMID 26186194, 28514442, 33961781]; SEPTIN8 (IntAct/BioGRID) [PMID 26186194, 28514442, 33961781]; SEPTIN9 (IntAct/BioGRID) [PMID 26186194, 28514442, 33961781, 34079125]; SNX12 (BioGRID) [PMID 33961781]; SPRTN (BioGRID) [PMID 33961781]; SPRY2 (BioGRID) [PMID 33961781]; SRPK1 (IntAct) [PMID 23602568]; SRPK2 (IntAct/BioGRID) [PMID 23602568]; STX7 (BioGRID) [PMID 34079125]; SURF6 (BioGRID) [PMID 33961781]; TGFBR1 (BIND/HPRD) [PMID 15761153]; VCP (BioGRID) [PMID 23383273]; WDR6 (BioGRID/HPRD) [PMID 16189514].
CDC42EP4 interacts with YBEY (BioGRID) [PMID 26186194]; YWHAH (IntAct/BioGRID) [PMID 36931259]; ZRANB1 (BioGRID) [PMID 35944360].